nucleus of the tract of the postoptic commissure
Danio rerio, ZFIN single-gene phenotypes, by affected structure or process

The nucleus containing the cell bodies of neurons whose axons form the postoptic commissure.

Identifier: ZFA:0001340
Synonyms: ntPOC
Parent terms: is a diencephalic nucleus
Aspect: zebrafish anatomy

Genes whose perturbation gives this phenotype (2):
- vwc2 (von Willebrand factor C domain containing 2): (GABAergic neuron decreased amount) WT + MO1-vwc2 ZDB-PUB-170428-4
- ndr1 (nodal-related 1): (absent) ndr1<cz35/cz35> ZDB-PUB-970602-19
